# parathyroid carcinoma

Organism: Homo sapiens
Source: DISEASES (Jensen lab), knowledge channel; confidence from 1 to 5

An endocrine gland cancer located in the parathyroid glands located in the neck.

Genes annotated directly (1):
- CDC73 (cell division cycle 73): confidence 5, MedlinePlus

Identifier: DOID:1540
Synonyms: carcinoma of parathyroid gland; malignant neoplasm of parathyroid gland; malignant neoplasm of the parathyroid; malignant tumor of parathyroid gland; neoplasm of parathyroid gland; parathyroid carcinomas
Parent terms: is a carcinoma; is a Parathyroid Cancer
